Organism: Danio rerio
Source: ZFIN single-gene phenotypes, by affected structure or process
Aspect: zebrafish anatomy

Genes whose perturbation gives this phenotype (15):
- smyd1b (SET and MYND domain containing 1b): (decreased amount) smyd1b<sa15678/sa15678> ZDB-PUB-210508-1; (decreased distribution) smyd1b<sa15678/sa15678> ZDB-PUB-210508-1
- ext2 (exostosin glycosyltransferase 2): (shortened) ext2<to273b/to273b> ZDB-PUB-140513-351; (increased width) ext2<to273b/to273b> ZDB-PUB-140513-351
- pax3a (paired box 3a): (aplastic) WT + MO2-pax3a ZDB-PUB-090505-16
- cyp26b1 (cytochrome P450 family 26 subfamily B member 1): (skeletal muscle cell mislocalised medially) cyp26b1<b1024/b1024>; au101Tg; y1Tg ZDB-PUB-171212-10
- pax3b (paired box 3b): (decreased size) zf13Tg + MO1-pax3b ZDB-PUB-130709-61; (disorganized) zf13Tg + MO1-pax3b ZDB-PUB-130709-61
- rnf2 (ring finger protein 2): (decreased size) rnf2<ibl31/ibl31> ZDB-PUB-130927-13; (decreased size) rnf2<ibl30/ibl30> ZDB-PUB-130927-13
- ric1 (RIC1 homolog, RAB6A GEF complex partner 1): (tendon morphology) ric1<m641/m641> (AB) ZDB-PUB-200115-5; (position) ric1<m641/m641> (AB) ZDB-PUB-200115-5; (shortened) ric1<m641/m641> (AB) ZDB-PUB-200115-5; 6 more
- meox1 (mesenchyme homeobox 1): (hypoplastic) meox1<tm26/tm26>; zf13Tg ZDB-PUB-140815-6
- unc45b (unc-45 myosin chaperone B): (displaced) unc45b<sb60/sb60> ZDB-PUB-121130-10
- scxa (scleraxis bHLH transcription factor a): (tendon decreased amount) scxa<kg170/kg170> (AB) ZDB-PUB-190518-9; (tendon composition) scxa<kg170/kg170>; hu5910Tg (AB) ZDB-PUB-190518-9
- kmt2d (lysine methyltransferase 2D): (deformed) kmt2d<zy59/zy59>; la116Tg ZDB-PUB-190904-3
- six1b (SIX homeobox 1b): (aplastic) twu3Tg + MO1-six1b ZDB-PUB-090505-16
- met (MET proto-oncogene, receptor tyrosine kinase): (decreased area) met<umu7/umu7>; i135Tg ZDB-PUB-190711-9; (decreased length) met<pc36/pc36> ZDB-PUB-190427-4; (decreased thickness) met<umu7/umu7>; i135Tg ZDB-PUB-190711-9
- aldh1a2 (aldehyde dehydrogenase 1 family, member A2): (decreased size) aldh1a2<i26/i26>; cz3327Tg; oz5Tg ZDB-PUB-190427-4; (decreased length) aldh1a2<i26/i26> ZDB-PUB-011002-4
- barx1 (BARX homeobox 1): (decreased length) barx1<fh331/fh331>; y1Tg ZDB-PUB-130703-13; (detached from bone tissue) barx1<fh331/fh331>; y1Tg ZDB-PUB-130703-13

Phenotype: sternohyoid
Head muscle that originates on the anterior region of the cleithrum and inserts on the urohyal. The hypobranchial forms initially as left and right parts that later fuse together forming a cone shape.  The muscle is innervated by the occipitospinals and mainly composed of fast twitch muscle fibers.
Identifier: ZFA:0001651
Synonyms: hypobranchial muscle; sternohyoideus; sternohyoids
Parent terms: is a anatomical entity; is a mandibular muscle
